Organism: Bos taurus
Source: Gene Ontology annotations
Aspect: molecular function
Evidence codes: IBA biological aspect of ancestor; IEA electronic annotation; ISS sequence or structural similarity

Genes annotated directly (2):
- CEPT1 (choline/ethanolamine phosphotransferase 1): enables, IEA; IBA
- SELENOI (selenoprotein I): enables, IEA; ISS; IBA

GO term: ethanolaminephosphotransferase activity
Catalysis of the reaction: CDP-ethanolamine + 1,2-diacylglycerol = CMP + a phosphatidylethanolamine.
Identifier: GO:0004307
Parent terms: is a CDP-alcohol phosphatidyltransferase activity
